# Golgi to lysosome transport

Organism: Danio rerio
Source: Gene Ontology annotations
Aspect: biological process
Evidence codes: IBA biological aspect of ancestor

The directed movement of substances from the Golgi to lysosomes.

Genes annotated directly (1):
- ankfy1 (ankyrin repeat and FYVE domain containing 1): involved in, IBA

Identifier: GO:0090160
Parent terms: is a Golgi to vacuole transport; is a lysosomal transport; is a cytosolic transport
